Phenotype: abnormal uterine artery morphology
Species: Mus musculus
Database: Mouse Genome Informatics, Mammalian Phenotype annotations of single-gene genotypes
Description: any structural anomaly of the branch of the internal iliac artery that supplies the uterus and the upper part of the vagina
Identifier: MP:0003995
Synonyms: abnormal metral artery morphology
Parent terms: is a abnormal systemic artery morphology

Genes whose perturbation gives this phenotype (3):
- Il15 (interleukin 15): Il15<tm1Imx>/Il15<tm1Imx> PMID:12816981
- Klk1 (kallikrein 1): Klk1<tm1Pmtn>/Klk1<tm1Pmtn> PMID:12933530
- Nos2 (nitric oxide synthase 2, inducible): Nos2<tm1Mrl>/Nos2<tm1Mrl> PMID:12090918
